PIP2
Homo sapiens, Probes & Drugs

Targets (11):
- HCN2 (hyperpolarization activated cyclic nucleotide gated potassium and sodium channel 2): activator; biochemical pActivity 4.96
- ITPR1 (inositol 1,4,5-trisphosphate receptor type 1): antagonist
- KCNJ2 (potassium inwardly rectifying channel subfamily J member 2): agonist
- KCNJ5 (potassium inwardly rectifying channel subfamily J member 5): activator
- KCNJ9 (potassium inwardly rectifying channel subfamily J member 9): activator
- KCNQ2 (potassium voltage-gated channel subfamily Q member 2): activator
- KCNQ4 (potassium voltage-gated channel subfamily Q member 4): activator
- PLD2 (phospholipase D2): activator
- TRPM2 (transient receptor potential cation channel subfamily M member 2): activator
- TRPM4 (transient receptor potential cation channel subfamily M member 4): agonist; biochemical pActivity 5.3
- TRPM7 (transient receptor potential cation channel subfamily M member 7): agonist
